Organism: Homo sapiens
Source: Harmonizome dataset COSMIC Cell Line Gene Mutation Profiles (part 1 of 2)
Set type: cell line
Association: gene-cell line associations by mutation of gene in cell line
Measurement: gene mutation by data aggregation

Genes (5266):
A1BG, A1CF, A2M, A2ML1, AADAC, AADACL3, AAGAB, AARSD1, AASDH, AASS, AATF, ABCA1, ABCA10, ABCA12, ABCA13, ABCA2, ABCA3, ABCA4, ABCA5, ABCA6, ABCA8, ABCA9, ABCB1, ABCB11, ABCB4,
ABCB5, ABCC11, ABCC12, ABCC2, ABCC5, ABCC8, ABCC9, ABCD2, ABCD3, ABCD4, ABCE1, ABCF1, ABCF2, ABCG1, ABHD10, ABHD12B, ABHD6, ABI3BP, ABLIM1, ABTB2, ACACB, ACAD10, ACAD11, ACAD9, ACAN,
ACAP1, ACBD5, ACD, ACER3, ACLY, ACOD1, ACOT7, ACP5, ACRBP, ACRV1, ACSBG2, ACSL4, ACSL5, ACSM4, ACSS3, ACTBL2, ACTC1, ACTL7B, ACTL8, ACTN2, ACTN4, ACTR3B, ACTR6, ACVR2A, ACY1,
ADA2, ADAM10, ADAM12, ADAM17, ADAM18, ADAM19, ADAM21, ADAM22, ADAM23, ADAM28, ADAM29, ADAM32, ADAM9, ADAMDEC1, ADAMTS1, ADAMTS10, ADAMTS12, ADAMTS13, ADAMTS18, ADAMTS19, ADAMTS20, ADAMTS3, ADAMTS5, ADAMTS6, ADAMTS7,
ADAMTS8, ADAMTS9, ADAMTSL1, ADAMTSL2, ADAR, ADARB1, ADARB2, ADCY1, ADCY10, ADCY2, ADCY5, ADCY7, ADCY8, ADCYAP1R1, ADD1, ADGB, ADGRA3, ADGRB1, ADGRB3, ADGRD1, ADGRE1, ADGRE2, ADGRE3, ADGRE4P, ADGRE5,
ADGRF1, ADGRF2P, ADGRF3, ADGRG4, ADGRL2, ADGRL3, ADGRV1, ADIPOR1, ADK, ADNP, ADNP2, ADORA2A, ADPRH, ADRB1, AFAP1L1, AFF3, AFG1L, AFG3L2, AFP, AFTPH, AGAP1, AGAP2, AGAP3, AGAP5, AGAP6,
AGBL2, AGBL4, AGER, AGFG2, AGL, AGMAT, AGO3, AGPAT3, AGPAT4, AGPS, AGT, AGTPBP1, AGXT2, AHCTF1, AHNAK, AHNAK2, AICDA, AIF1, AIFM3, AK2, AK5, AK8, AK9, AKAP1, AKAP11,
AKAP12, AKAP13, AKAP3, AKAP6, AKAP8L, AKAP9, AKNAD1, AKR1B1, AKR1B10, AKR1D1, ALAS1, ALDH1A2, ALDH1B1, ALDH1L2, ALDH2, ALDH3A1, ALDH9A1, ALG10B, ALG2, ALG3, ALG5, ALG8, ALK, ALKBH2, ALKBH6,
ALLC, ALMS1, ALOX5AP, ALOXE3, ALPK2, ALS2CL, AMBN, AMBRA1, AMER1, AMER3, AMIGO3, AMMECR1, AMOTL1, AMOTL2, AMPD1, AMPD3, AMPH, ANAPC4, ANGPTL1, ANGPTL2, ANK1, ANK2, ANK3, ANKAR, ANKEF1,
ANKHD1, ANKHD1-EIF4EBP3, ANKIB1, ANKRD12, ANKRD13C, ANKRD18A, ANKRD18B, ANKRD20A4P, ANKRD22, ANKRD26, ANKRD27, ANKRD30A, ANKRD30B, ANKRD34B, ANKRD35, ANKRD36, ANKRD36C, ANKRD37, ANKRD39, ANKRD44, ANKRD45, ANKRD49, ANKRD50, ANKRD53, ANKRD55,
ANKRD62, ANKS1A, ANKS1B, ANKS6, ANLN, ANO1, ANO10, ANO2, ANO4, ANO7, ANPEP, ANTXR1, ANXA13, ANXA2, ANXA6, AOC3, AP1M2, AP2A1, AP3B1, AP3B2, AP3M1, APBA1, APBA2, APBB1, APBB1IP,
APBB2, APBB3, APC, APC2, API5, APLF, APLP2, APOB, APOBEC3A, APOBEC3B, APOBEC3F, APOBEC3G, APOBEC4, APOBR, APPBP2, APTX, AQP4, AQP5, AQR, AR, ARAP2, ARCN1, ARFGEF1, ARFGEF2, ARFGEF3,
ARG1, ARHGAP12, ARHGAP18, ARHGAP19, ARHGAP20, ARHGAP22, ARHGAP25, ARHGAP26, ARHGAP28, ARHGAP31, ARHGAP35, ARHGAP42, ARHGAP44, ARHGAP5, ARHGEF10, ARHGEF11, ARHGEF12, ARHGEF17, ARHGEF18, ARHGEF3, ARHGEF33, ARHGEF37, ARHGEF5, ARID1A, ARID1B,
ARID2, ARID3B, ARID4A, ARID4B, ARID5B, ARK2C, ARL1, ARL5A, ARL5B, ARL6, ARMC3, ARMC5, ARMC9, ARMCX1, ARMCX3, ARMCX5, ARNT2, ARPC5L, ARPP21, ARSB, ARSG, ARSK, AS3MT, ASAP1, ASAP2,
ASAP3, ASB10, ASB11, ASB14, ASB15, ASB17, ASB2, ASB5, ASB7, ASCC3, ASCL1, ASH1L, ASIC4, ASL, ASNSD1, ASPHD2, ASPM, ASPN, ASTE1, ASTN2, ASXL1, ASXL2, ASXL3, ATAD2, ATAD2B,
ATAD5, ATE1, ATF2, ATF7IP, ATG12, ATG16L1, ATG16L2, ATG2B, ATG3, ATG4C, ATG9A, ATG9B, ATM, ATN1, ATOH1, ATP10A, ATP12A, ATP13A4, ATP13A5, ATP1A3, ATP1A4, ATP1B2, ATP2A1, ATP2A3, ATP2B1,
ATP2B2, ATP2B3, ATP2B4, ATP2C1, ATP2C2, ATP4A, ATP4B, ATP5F1B, ATP6V0A4, ATP6V1C1, ATP6V1C2, ATP6V1D, ATP6V1H, ATP7B, ATP8A1, ATP8A2, ATP8B2, ATP8B4, ATP9B, ATPSCKMT, ATR, ATRN, ATRNL1, ATRX, ATXN1,
ATXN2, ATXN2L, ATXN7L1, ATXN7L2, AUH, AUP1, AURKC, AUTS2, AVIL, AVPR1A, AWAT1, AXDND1, AZGP1, AZIN1, B2M, B3GALT4, B3GALT5, B4GALNT3, B4GALT1, BABAM1, BACE2, BAG4, BAIAP2L1, BAZ1A, BAZ1B,
BAZ2B, BBS10, BBS12, BBS7, BBS9, BBX, BCAP29, BCAS3, BCAT2, BCCIP, BCHE, BCKDHA, BCL2L1, BCL2L10, BCL2L2, BCL6, BCL7C, BCLAF1, BDKRB2, BDNF, BDP1, BEND2, BEND3, BEND4, BEND5,
BEND6, BEST3, BET1, BFSP1, BHLHE41, BHMT2, BICC1, BIN3, BIRC6, BIRC8, BLK, BLNK, BLTP2, BLTP3A, BLTP3B, BMF, BMI1, BMP1, BMP10, BMP2K, BMP5, BMP6, BMP8B, BMPR1A, BMPR1B,
BMS1, BNC1, BNC2, BOC, BOD1L1, BPIFB2, BPIFB6, BPIFC, BPNT2, BPTF, BRAF, BRAP, BRCA1, BRCA2, BRD10, BRD3, BRD4, BRD7, BRDT, BRI3, BRINP2, BRINP3, BRIP1, BRPF3, BRWD1,
BSDC1, BSN, BTAF1, BTBD10, BTBD17, BTBD3, BTBD7, BTF3L4, BTLA, BTN1A1, BTN3A2, BTNL8, BUB1, BUB1B, BUB3, BUD31, BYSL, C1QB, C1QC, C1QTNF2, C1QTNF9, C1QTNF9B, C1RL, C2, C2CD3,
C2CD5, C3, C3AR1, C5, C6, C7, CA13, CA8, CAB39, CACNA1A, CACNA1B, CACNA1C, CACNA1E, CACNA1F, CACNA1G, CACNA1H, CACNA1I, CACNA2D1, CACNA2D2, CACNA2D3, CACNB2, CACNB4, CACNG3, CAD, CADM3,
CADPS2, CAGE1, CALCR, CALD1, CALN1, CAMK2B, CAMK4, CAMKMT, CAMLG, CAMSAP1, CAMSAP2, CAMTA1, CAND1, CAND2, CAPN11, CAPN13, CAPN15, CAPN2, CAPZA1, CARD11, CARD14, CARD6, CARMIL1, CARMIL3, CASKIN2,
CASP1, CASP2, CASP8, CASP8AP2, CASR, CASS4, CASZ1, CAT, CATSPERB, CATSPERG, CATSPERT, CAVIN2, CAVIN4, CBL, CBLC, CBLIF, CBLL1, CBLL2, CBLN2, CBLN4, CBR4, CBX5, CC2D2A, CCAR1, CCDC110,
CCDC116, CCDC117, CCDC122, CCDC125, CCDC136, CCDC138, CCDC141, CCDC144A, CCDC144BP, CCDC148, CCDC15, CCDC150, CCDC157, CCDC158, CCDC175, CCDC18, CCDC180, CCDC191, CCDC30, CCDC33, CCDC38, CCDC39, CCDC54, CCDC6, CCDC62,
CCDC63, CCDC68, CCDC70, CCDC77, CCDC80, CCDC81, CCDC87, CCDC88A, CCIN, CCL1, CCL2, CCL27, CCN6, CCNB3, CCNF, CCNI2, CCNJL, CCNY, CCNYL1, CCNYL3, CCR2, CCR4, CCR5, CCR9, CCSER2,
CCT6B, CD101, CD163L1, CD1C, CD1E, CD2, CD200R1, CD200R1L, CD207, CD209, CD22, CD248, CD33, CD34, CD47, CD48, CD5, CD5L, CD79A, CD83, CD86, CD9, CD93, CDADC1, CDC14B,
CDC25B, CDC25C, CDC27, CDC40, CDC42BPA, CDC42BPB, CDC42BPG, CDC42EP1, CDC7, CDC73, CDCA2, CDH1, CDH12, CDH15, CDH18, CDH19, CDH2, CDH20, CDH23, CDH24, CDH26, CDH3, CDH4, CDH5, CDH6,
CDH7, CDH8, CDH9, CDHR2, CDHR3, CDK1, CDK11A, CDK11B, CDK12, CDK15, CDK19, CDK5RAP2, CDK8, CDKL2, CDKL3, CDO1, CDON, CDR2L, CDSN, CDV3, CDX4, CDYL, CDYL2, CEACAM6, CEACAM7,
CEBPZ, CECR2, CELA1, CELA2A, CELF4, CELF5, CELF6, CELSR1, CELSR2, CEMIP, CEMIP2, CENATAC, CENPF, CENPQ, CENPU, CEP112, CEP126, CEP128, CEP131, CEP135, CEP152, CEP162, CEP164, CEP19, CEP192,
CEP20, CEP250, CEP290, CEP295, CEP350, CEP70, CEP83, CEP89, CER1, CERKL, CERS3, CES1, CES5A, CETN1, CETN3, CFAP100, CFAP184, CFAP251, CFAP36, CFAP43, CFAP46, CFAP52, CFAP58, CFAP65, CFAP70,
CFAP74, CFC1, CFH, CFHR3, CFI, CFTR, CGAS, CGNL1, CHAF1A, CHAF1B, CHAT, CHCHD3, CHCHD4, CHD2, CHD5, CHD6, CHD7, CHD8, CHEK2, CHGA, CHI3L1, CHI3L2, CHIC2, CHKA, CHL1,
CHMP2B, CHODL, CHPF2, CHRM2, CHRNA1, CHRNA3, CHRNA7, CHRNB1, CHRNB3, CHRND, CHST10, CHST15, CHST2, CHST3, CHST8, CHSY3, CHTF18, CHTOP, CHUK, CIB3, CIB4, CIBAR1, CILK1, CILP, CIMAP1C,
CISD1, CIT, CKAP2, CKAP5, CKMT1B, CLASP2, CLCA4, CLCN6, CLDN10, CLDN18, CLDN20, CLDN7, CLEC10A, CLEC12A, CLEC12B, CLEC17A, CLEC1A, CLEC2B, CLEC2L, CLEC4C, CLEC4D, CLEC4E, CLEC9A, CLIC6, CLIP1,
CLIP4, CLMN, CLOCK, CLP1, CLPTM1L, CLPX, CLSTN2, CLSTN3, CLTC, CLTCL1, CLTRN, CLUH, CLUL1, CMKLR2, CMPK2, CMTM5, CMTR1, CMTR2, CMYA5, CNBD1, CNDP1, CNGA4, CNGB1, CNGB3, CNIH4,
CNKSR2, CNN3, CNNM2, CNOT1, CNOT12, CNOT3, CNOT4, CNOT6, CNPPD1, CNPY1, CNTLN, CNTN1, CNTN2, CNTN4, CNTN5, CNTNAP2, CNTNAP3, CNTNAP4, CNTNAP5, CNTRL, CNTROB, COBL, COCH, COG1, COG2,
COG3, COG4, COG5, COG6, COL11A1, COL11A2, COL12A1, COL13A1, COL15A1, COL16A1, COL19A1, COL1A1, COL1A2, COL21A1, COL22A1, COL25A1, COL26A1, COL28A1, COL3A1, COL4A1, COL4A3, COL4A5, COL5A1, COL5A3, COL6A1,
COL6A2, COL6A3, COL6A6, COL7A1, COL8A1, COLGALT2, COMMD2, COP1, COPA, COPG2, COPS2, COPS5, COQ10A, COQ5, COQ8A, COQ9, CORO6, COX11, COX5A, CPA1, CPA4, CPA6, CPAMD8, CPB2, CPEB1,
CPEB3, CPEB4, CPED1, CPLX3, CPM, CPNE6, CPNE8, CPNE9, CPO, CPQ, CPS1, CPSF2, CPSF4L, CPSF7, CPT1C, CPXCR1, CPXM1, CPXM2, CPZ, CR1, CR1L, CRABP2, CRB1, CREB3, CREB3L3,
CREB5, CREBBP, CRELD1, CRHBP, CRHR1, CRHR2, CRISP2, CRMP1, CRNN, CRY2, CRYAB, CRYBA2, CRYBB1, CRYBB2, CRYBG3, CRYGC, CRYZ, CSDE1, CSE1L, CSF1R, CSF2, CSF2RB, CSGALNACT2, CSH2, CSMD1,
CSMD2, CSMD3, CSN1S1, CSNK2A1, CSNK2A2, CSNK2B, CSPG5, CSPP1, CSRNP3, CST9, CSTF3, CT45A5, CTAGE1, CTAGE9, CTDNEP1, CTDSPL, CTDSPL2, CTHRC1, CTLA4, CTNNA1, CTNNA2, CTNNA3, CTNNAL1, CTNND1, CTNND2,
CTNS, CTSC, CTSL, CTSL3P, CTSO, CTSV, CTSW, CTTNBP2, CTXN3, CUBN, CUL2, CUL3, CUL4A, CUL4B, CUL5, CUL7, CUL9, CUX2, CUZD1, CWC22, CWC27, CWF19L2, CXADR, CYFIP2, CYP11A1,
CYP11B1, CYP11B2, CYP1A1, CYP1A2, CYP1B1, CYP26A1, CYP27B1, CYP27C1, CYP2A13, CYP2C19, CYP2C8, CYP2E1, CYP2R1, CYP39A1, CYP3A4, CYP3A43, CYP3A7, CYP4A22, CYP4B1, CYP4F22, CYP4F3, CYP4F8, CYP4Z1, CYP51A1, CYP7A1,
CYP8B1, CYRIA, CYSLTR1, CYTH4, DAAM2, DAB1, DAB2IP, DACT2, DACT3, DAGLB, DAO, DARS2, DAW1, DBN1, DBNL, DBX1, DBX2, DCAF1, DCAF11, DCAF13, DCAF4L1, DCAF4L2, DCAF5, DCAF6, DCBLD2,
DCC, DCDC1, DCHS1, DCHS2, DCLK1, DCLK2, DCLRE1A, DCLRE1C, DCST2, DCSTAMP, DCTN2, DCTN4, DCUN1D1, DCX, DDIT4, DDN, DDR1, DDRGK1, DDX1, DDX10, DDX11, DDX12P, DDX17, DDX20, DDX21,
DDX25, DDX4, DDX46, DDX47, DDX5, DDX51, DDX52, DDX55, DDX59, DDX60, DDX60L, DEFB113, DEFB119, DEFB123, DEFB129, DELE1, DENND10, DENND1A, DENND1B, DENND2B, DENND4A, DENND4B, DENND4C, DENND5B, DENND6A,
DEPDC1, DEPDC7, DERA, DEUP1, DFFB, DGAT2, DGAT2L6, DGKB, DGKD, DGKH, DGKI, DHPS, DHRS11, DHRS7B, DHX58, DHX9, DIAPH2, DIAPH3, DICER1, DIP2B, DIP2C, DIPK1B, DIPK1C, DIS3L2, DISC1,
DISP2, DISP3, DKK3, DLC1, DLD, DLEC1, DLEU2L, DLG1, DLG2, DLG3, DLG4, DLG5, DLGAP2, DLGAP4, DLK1, DLL1, DMBT1, DMD, DMRT3, DMRTB1, DMTF1, DMWD, DMXL1, DMXL2, DNAAF1,
DNAAF10, DNAAF11, DNAAF19, DNAAF4, DNAH1, DNAH10, DNAH11, DNAH12, DNAH14, DNAH17, DNAH2, DNAH3, DNAH5, DNAH6, DNAH7, DNAH8, DNAH9, DNAI1, DNAI3, DNAI4, DNAI7, DNAJB6, DNAJB7, DNAJB8, DNAJB9,
DNAJC14, DNAJC2, DNAJC21, DNAJC28, DNAJC5B, DNAJC6, DNASE2B, DNER, DNM1, DNM1L, DNMBP, DNMT3A, DNTT, DOCK1, DOCK10, DOCK2, DOCK3, DOCK4, DOCK5, DOCK7, DOCK8, DOCK9, DOK5, DOP1A, DPF3,
DPH3, DPP6, DPP8, DPY19L1, DPY19L2, DPY19L3, DPYSL3, DPYSL4, DRC1, DRC10, DRC2, DRC9, DRD1, DRD2, DRG1, DROSHA, DSC2, DSC3, DSCAM, DSCAML1, DSE, DSEL, DSG1, DSP, DST,
DSTYK, DTNA, DTNB, DTNBP1, DTX2, DTX3L, DTX4, DTYMK, DUSP19, DUSP22, DUSP4, DUSP9, DUXA, DVL1, DYDC1, DYM, DYNC1H1, DYNC1I1, DYNC2H1, DYNC2LI1, DYNLT1, DYRK1A, DYRK3, DYRK4, DYSF,
DZIP1, DZIP3, E2F2, E2F7, EBF1, EBF3, EBF4, ECM2, ECPAS, ECT2L, EDAR, EDNRA, EDNRB, EEF1A2, EEF1G, EFCAB3, EFCAB5, EFCAB6, EFCAB8, EFEMP1, EFHB, EFL1, EFS, EGFL6, EGFLAM,
EGR2, EGR3, EGR4, EHBP1, EHD2, EHMT1, EIF2AK1, EIF2AK2, EIF2AK3, EIF2B3, EIF3A, EIF3D, EIF3H, EIF3L, EIF4ENIF1, EIF4G1, EIF4G3, EIF4H, EIF5A2, EIF5B, EIF6, ELAPOR1, ELF1, ELK3, ELMO1,
ELOA2, ELOVL1, ELOVL2, ELOVL4, ELP1, ELP2, ELP3, EMB, EMC2, EMC3, EMC4, EMILIN2, EMILIN3, EML1, EML2, EML6, EMX2, EN1, ENC1, ENDOD1, ENKUR, ENOPH1, ENOSF1, ENOX1, ENPP1,
ENPP2, ENTHD1, ENTREP1, EOMES, EP300, EP400, EPAS1, EPB41L1, EPB41L4A, EPB41L5, EPC2, EPG5, EPHA1, EPHA10, EPHA2, EPHA3, EPHA4, EPHA5, EPHA6, EPHA7, EPHA8, EPHB1, EPHB2, EPHB3, EPHB4,
EPHB6, EPRS1, EPS15, EPS8, EPX, EPYC, ERBB4, ERBIN, ERC1, ERC2, ERCC2, ERCC4, ERCC6L2, ERLEC1, ERMAP, ERVFRD-1, ERVW-1, ESF1, ESPL1, ESR1, ESRP1, ESRP2, ESRRB, ESRRG, ETF1,
ETFDH, ETNK1, ETNK2, ETV5, EVC2, EVI5L, EVPL, EVX1, EXO1, EXO5, EXOC3, EXOC3L2, EXOC4, EXOC5, EXOC6, EXPH5, EXT2, EYA3, EYA4, EYS, EZH1, EZH2, F10, F12, F13A1,
F13B, F2RL1, F2RL2, F3, F5, F8, FAAH2, FABP1, FABP12, FABP3, FADS2, FAF1, FAH, FAIM, FAM114A1, FAM114A2, FAM117A, FAM120A, FAM120B, FAM124A, FAM124B, FAM135A, FAM135B, FAM13B, FAM13C,
FAM151A, FAM163B, FAM170A, FAM171B, FAM178B, FAM180A, FAM184A, FAM186B, FAM193A, FAM204A, FAM24A, FAM43B, FAM47A, FAM47B, FAM50B, FAM78A, FAM89A, FAM90A1, FAN1, FANCC, FANCI, FANCL, FANCM, FAP, FARP2,
FARS2, FAT1, FAT2, FAT3, FAT4, FBH1, FBLN1, FBLN2, FBLN5, FBLN7, FBN1, FBN3, FBP2, FBXL12, FBXL13, FBXL19, FBXL20, FBXL22, FBXL5, FBXL7, FBXO11, FBXO15, FBXO21, FBXO22, FBXO34,
FBXO39, FBXO4, FBXO40, FBXO43, FBXO44, FBXO45, FBXO47, FBXO8, FBXW10, FBXW5, FBXW7, FBXW8, FCAMR, FCF1, FCGR1A, FCGRT, FCHO2, FCHSD2, FCMR, FCRL1, FCRL3, FCRLB, FCSK, FEN1, FER1L6,
FERMT2, FES, FEZF1, FGD5, FGF12, FGF14, FGF18, FGG, FGR, FHAD1, FHDC1, FHIP1B, FHOD3, FIBCD1, FILIP1, FILIP1L, FIP1L1, FKBP15, FKBP9, FKTN, FLG, FLG2, FLNA, FLNC, FLRT2,
FLRT3, FLT1, FLT3, FLT4, FLYWCH1, FLYWCH2, FMN1, FMN2, FMNL1, FMO3, FN1, FNBP1, FNDC1, FNDC3A, FNDC3B, FNDC7, FNDC8, FNIP1, FOCAD, FOLH1, FOXB2, FOXF1, FOXJ2, FOXJ3, FOXK2,
FOXL1, FOXN2, FOXN3, FOXO6, FPR3, FRAS1, FREM1, FREM2, FREM3, FRG1, FRG2B, FRG2C, FRK, FRMD4B, FRMD5, FRMD6, FRMPD1, FRMPD2, FRMPD3, FRMPD4, FRY, FRYL, FRZB, FSCB, FSCN1,
FSCN3, FSHB, FSHR, FSIP2, FTCD, FUT2, FXR1, FYCO1, FYN, FZD10, FZD6, G3BP1, G3BP2, GAA, GAB4, GABBR2, GABPB1, GABRA4, GABRA5, GABRA6, GABRB3, GABRD, GABRG1, GABRP, GABRR1,
GABRR3, GAK, GALNT13, GALNT15, GALNT17, GALNT18, GALNT2, GALNT5, GALNTL5, GALR1, GAP43, GAPT, GARIN1A, GARIN1B, GARIN3, GARIN5A, GART, GAS2, GAS2L3, GATAD2B, GBA2, GBF1, GBGT1, GBX1, GCC2,
GCG, GCK, GCM1, GCM2, GCN1, GCNT2, GCNT3, GCNT4, GCOM1, GEM, GEMIN5, GEN1, GET4, GFI1, GFM1, GFM2, GFPT1, GFPT2, GFRA1, GFRA2, GFRA3, GGNBP2, GGT5, GGT6, GGT7,
GGTLC1, GH2, GHR, GHSR, GIGYF2, GIMAP1, GIMAP8, GINS2, GJA10, GJA8, GJA9, GJD2, GJD4, GK2, GKN1, GKN2, GLB1L2, GLB1L3, GLCCI1, GLDC, GLI3, GLI4, GLIPR1L1, GLOD5, GLP2R,
GLS, GLS2, GLT1D1, GLUL, GLYAT, GLYATL2, GLYATL3, GM2A, GMDS, GMNC, GNA14, GNAI2, GNAL, GNAQ, GNAS, GNE, GNG4, GNL2, GNPDA2, GNPNAT1, GNPTAB, GNRH1, GNRHR, GOLGA2, GOLGA4,
GOLGA8A, GOLGA8CP, GOLGA8IP, GOLGA8R, GOLGB1, GOLPH3L, GOSR1, GOSR2, GP6, GPAT3, GPATCH1, GPATCH2, GPATCH4, GPBP1, GPC5, GPCPD1, GPD1, GPHN, GPR139, GPR15, GPR153, GPR155, GPR156, GPR162, GPR179,
GPR22, GPR26, GPR27, GPR32, GPR37, GPR39, GPR4, GPR45, GPR50, GPR75, GPR83, GPR85, GPR87, GPRC6A, GPRIN2, GPX5, GRAMD1C, GRAP, GREB1, GRHL1, GRIA1, GRIA4, GRID1, GRID2IP, GRIK1,
GRIK2, GRIK3, GRIK4, GRIK5, GRIN2A, GRIN2B, GRIN2C, GRIP1, GRM2, GRM3, GRM4, GRM5, GRM7, GRM8, GRXCR1, GSDMB, GSDME, GSG1L, GSK3B, GSPT1, GSTT1, GTF2E2, GTF2I, GTF2IRD1, GTF2IRD2B,
GTF3C3, GTPBP10, GTPBP2, GTPBP4, GUCA1C, GUCY1A1, GUCY1B1, GUCY2C, GUCY2F, GUF1, GULP1, GYPB, GYS2, GZMA, H1-3, H3C2, HACD3, HACE1, HACL2, HAGH, HAPLN1, HAUS1, HAUS6, HAVCR1, HBB,
HBP1, HCAR2, HCAR3, HCFC1, HCFC2, HCN1, HCN2, HCN4, HDAC3, HDAC5, HDAC9, HDGFL1, HEATR4, HEATR5A, HEATR5B, HEATR6, HEBP1, HECA, HECTD1, HECTD2, HECW1, HECW2, HEG1, HELB, HELQ,
HELZ, HEMGN, HERC1, HERC2, HERC3, HERC4, HERC6, HERPUD1, HFM1, HGD, HGF, HHATL, HHIP, HHIPL2, HHLA1, HHLA2, HIGD2B, HIP1, HIP1R, HIPK2, HIRA, HIVEP2, HIVEP3, HK3, HKDC1,
HLA-DOA, HLCS, HLTF, HMCN1, HMG20A, HMGB1, HMGCR, HMGCS2, HMGN2, HMGXB4, HMX2, HNF4G, HNRNPA3, HNRNPH1, HNRNPL, HNRNPR, HNRNPU, HNRNPUL1, HOMER1, HOMER2, HOMEZ, HOOK1, HORMAD2, HOXC11, HOXC4,
HOXC5, HOXC6, HOXC9, HOXD12, HOXD9, HP1BP3, HPCA, HPSE2, HPX, HRH3, HRH4, HS1BP3, HS3ST1, HS6ST2, HSD3B1, HSF2, HSF2BP, HSF4, HSF5, HSP90B1, HSPA12A, HSPA12B, HSPA1L, HSPA4L, HSPA8,
HSPD1, HSPH1, HTATSF1, HTR1F, HTR2A, HTR2B, HTR3A, HTR4, HTR7, HTRA4, HTT, HUWE1, HYAL3, HYAL4, HYCC1, HYDIN, HYOU1, IARS2, ICA1, ICAM5, ICE1, ICOS, ID4, IDH3A, IDH3B,
IDO2, IFIH1, IFIT1, IFIT1B, IFNA1, IFNA6, IFNAR2, IFNE, IFNG, IFNGR1, IFNW1, IFT122, IFT140, IFT20, IFT43, IFT56, IFT57, IFT70A, IFT74, IFT80, IFT81, IGDCC4, IGF2BP2, IGF2BP3, IGF2R,
IGFN1, IGLL1, IGLON5, IGSF1, IGSF10, IGSF5, IKBKB, IKZF4, IL10, IL12B, IL12RB1, IL12RB2, IL13RA1, IL13RA2, IL16, IL17F, IL17RA, IL17RD, IL17RE, IL18R1, IL18RAP, IL1B, IL1R1, IL1RAP, IL1RAPL1,
IL21, IL22RA2, IL23R, IL27RA, IL33R, IL36B, IL36R, IL4R, IL6ST, IL7, ILF3, IMMP1L, IMMP2L, IMPA2, IMPACT, IMPDH1, IMPG2, INHBA, INMT, INPP1, INPP4B, INPP5A, INPP5B, INPP5D, INPP5F,
INS, INS-IGF2, INSL6, INSR, INSRR, INSYN2B, INTS10, INTS2, INTS4, INTS5, INTS6, INTS6L, INTS7, INVS, IP6K2, IPCEF1, IPO11, IPO7, IPO8, IPPK, IQCE, IQCF1, IQCF2, IQCH, IQCJ-SCHIP1,
IQCN, IQGAP1, IQGAP2, IQGAP3, IQSEC3, IRAG1, IRAG2, IRAK1BP1, IRAK3, IREB2, IRF5, IRS4, ISCA1, ISLR2, ITCH, ITGA2, ITGA2B, ITGA4, ITGA7, ITGA8, ITGAD, ITGAE, ITGAM, ITGAX, ITGB1BP1,
ITGB3, ITGB4, ITGB8, ITIH2, ITK, ITLN1, ITPR1, ITPR2, ITPR3, ITPRID2, ITSN2, IZUMO1R, IZUMO2, JAG2, JAK2, JAKMIP1, JAKMIP2, JAKMIP3, JAM3, JMJD1C, JMJD8, JOSD1, JOSD2, JPH3, JRKL,
KALRN, KANK1, KANK3, KANK4, KASH5, KAT14, KAT2B, KAT5, KAT6A, KAT6B, KAT8, KATNIP, KBTBD8, KCNA1, KCNA10, KCNA5, KCNA6, KCNAB1, KCNAB3, KCNB1, KCNB2, KCNC4, KCND2, KCND3, KCNG1,
KCNG2, KCNG3, KCNH1, KCNH2, KCNH3, KCNH5, KCNH6, KCNH7, KCNH8, KCNJ12, KCNJ16, KCNK10, KCNK18, KCNK2, KCNK9, KCNMA1, KCNMB3, KCNMB4, KCNN1, KCNN3, KCNQ2, KCNQ3, KCNQ4, KCNQ5, KCNS3,
KCNT1, KCNT2, KCNU1, KCTD12, KDM2B, KDM3A, KDM4B, KDM4D, KDM4E, KDM5A, KDM6B, KDR, KEL, KHSRP, KIAA0319L, KIAA0408, KIAA0753, KIAA0825, KIAA0930, KIAA1210, KIAA1217, KIAA1549, KIAA1586, KIAA1755, KIDINS220,
KIF12, KIF13A, KIF13B, KIF14, KIF15, KIF16B, KIF17, KIF18B, KIF19, KIF1A, KIF1B, KIF20B, KIF21A, KIF21B, KIF22, KIF23, KIF24, KIF25, KIF26A, KIF26B, KIF27, KIF2B, KIF2C, KIF4B, KIF5C,
KIFC3, KIR2DL1, KIR2DL4, KIR3DL1, KIR3DL2, KIR3DL3, KIR3DX1, KIRREL2, KIRREL3, KIT, KL, KLC2, KLF1, KLF11, KLF17, KLF5, KLHDC10, KLHDC7B, KLHDC8B, KLHL1, KLHL10, KLHL13, KLHL14, KLHL18, KLHL2,
KLHL23, KLHL25, KLHL31, KLHL38, KLHL6, KLHL7, KLK2, KLK3, KLRC2, KLRC3, KLRD1, KMO, KMT2A, KMT2C, KMT2D, KMT2E, KMT5B, KNDC1, KNL1, KNTC1, KPNA4, KPNA6, KPTN, KRABD2, KRABD3,
KRABD5, KRI1, KRR1, KRT15, KRT222, KRT23, KRT26, KRT27, KRT33B, KRT38, KRT40, KRT6B, KRT6C, KRT76, KRT77, KRT80, KRT81, KRT85, KRT9, KRTAP13-2, KRTAP24-1, KRTAP25-1, KRTAP27-1, KSR2, KY,
KYAT1, KYNU, L3MBTL3, LAD1, LALBA, LAMA1, LAMA2, LAMA3, LAMA4, LAMA5, LAMB3, LAMB4, LANCL2, LAP3, LAPTM5, LARGE2, LARP1, LARP4B, LAS1L, LATS1, LCA5, LCA5L, LCE1A, LCK, LCOR,
LCP1, LCP2, LCT, LDB2, LDB3, LDHA, LDLR, LDLRAD1, LDOC1, LECT2, LEMD3, LEPR, LETM2, LGI1, LGI2, LGI3, LGR4, LGR5, LHCGR, LHFPL1, LHX1, LHX8, LHX9, LIFR, LIG4,
LILRA1, LILRA6, LILRB2, LILRB5, LIN54, LIN7A, LIN9, LINC00470, LINGO2, LINS1, LIPA, LIPC, LIPI, LIPJ, LMAN1, LMBRD1, LMNTD1, LMO1, LMO7, LMOD2, LMTK1, LMTK2, LMTK3, LMX1A, LMX1B,
LNPK, LNX1, LONP1, LONP2, LONRF1, LONRF2, LOXHD1, LOXL1, LOXL2, LPA, LPCAT1, LPCAT3, LPIN1, LPIN2, LPIN3, LPL, LPP, LRBA, LRCH3, LRFN1, LRFN2, LRFN5, LRIF1, LRIG3, LRIT2,
LRP1, LRP12, LRP1B, LRP2, LRP3, LRP5, LRPPRC, LRR1, LRRC1, LRRC15, LRRC28, LRRC34, LRRC37B, LRRC38, LRRC40, LRRC49, LRRC52, LRRC53, LRRC58, LRRC63, LRRC7, LRRC71, LRRC8C, LRRC8D, LRRCC1,
LRRFIP1, LRRIQ1, LRRIQ4, LRRK1, LRRK2, LRRN1, LRRN2, LRRN3, LRRTM1, LRRTM2, LRTOMT, LSAMP, LSR, LST1, LTB, LTBP3, LTF, LTN1, LUC7L2, LUC7L3, LUM, LUZP1, LY75, LYG1, LYPD6B,
LYRM2, LYSMD4, LYST, LYZL2, LYZL4, MAB21L1, MAB21L2, MAB21L3, MACF1, MACROD2, MACROH2A2, MAD1L1, MAD2L1BP, MADCAM1, MAG, MAGEA1, MAGEA6, MAGEC3, MAGEE1, MAGEF1, MAGT1, MAK, MAL, MAMDC2, MAMDC4,
MAML2, MAN2A1, MANBA, MANEA, MANSC1, MAP1B, MAP1LC3B2, MAP2, MAP2K3, MAP2K5, MAP2K7, MAP3K12, MAP3K14, MAP3K20, MAP3K21, MAP3K4, MAP3K5, MAP3K9, MAP4, MAP4K3, MAP4K5, MAP7D3, MAP9, MAPK12, MAPK14,
MAPK4, MAPK6, MAPK8IP1, MAPK8IP2, MAPKAPK5, MARCHF1, MARCHF10, MARCHF11, MARCHF3, MARCHF7, MARCO, MARF1, MARK2, MARS1, MAS1, MASP2, MAST4, MASTL, MATN1, MATN2, MATR3, MBD1, MBD2, MBD3, MBD3L2,
MBNL3, MBOAT2, MBTPS1, MBTPS2, MC5R, MCC, MCCC2, MCF2, MCF2L2, MCHR2, MCM10, MCM3AP, MCM5, MCM6, MCM7, MCM8, MCM9, MCMDC2, MCPH1, MCU, MCUB, MDC1, MDFIC, MDGA1, MDGA2,
MDH1B, MDK, MDM2, MDM4, ME3, MECR, MED12L, MED14, MED15, MED6, MED8, MEF2C, MEFV, MEGF10, MEGF11, MEGF6, MEGF8, MEGF9, MEI1, MEIG1, MEMO1P1, MEP1A, MEPCE, MERTK, MET,
METAP1D, METAP2, METTL17, METTL21A, METTL23, METTL8, MEX3B, MFAP4, MFF, MFNG, MGA, MGAM, MGAT4A, MGAT4B, MGAT4C, MGAT5, MGAT5B, MGP, MGST1, MIA2, MIA3, MIB1, MIB2, MICA, MICAL1,
MICAL3, MID2, MIER1, MIER3, MIGA1, MINDY2, MINK1, MIOS, MIPEP, MIPOL1, MIR3654, MIS18BP1, MKI67, MKLN1, MKRN1, MKX, MLF1, MLNR, MMD2, MME, MMP10, MMP2, MMP20, MMP25, MMP3,
MMP8, MMP9, MMRN1, MMUT, MN1, MNMIP1, MOB3B, MOBP, MOCS1, MORC1, MORC3, MORN2, MORN5, MOV10, MOV10L1, MPHOSPH9, MPL, MPO, MPP2, MPP4, MPP7, MR1, MRAP, MRGPRX1, MRM3

Gene set: HT-115
Human colon carcinoma cell line. (BRENDA Tissue and Enzyme Source Ontology, BTO_0003460)
